Gene set: PMC7997806-41397 2020 194 MOESM2 ESM.xlsx-MAGMA GENE DBP HA-GENE DBP
Species: Homo sapiens
Database: Enrichr library Rummagene transcription factors
Study: PMC7997806
Set type: gene sets mined from supplementary tables of open-access papers
Resource: https://rummagene.com/

Genes (678):
MYH10, FSTL5, PDZRN3, DNAH3, DCC, RNPEP, EGLN3, SAMD9L, FAM184B, CADM1, ADAMTS17, CCDC60, TYW1B, PRKCQ, FAM107B, NEDD4L, KIF13A, SACS, KCNS3, CAV3, TOGARAM2, CACNA1A, LYRM4, RYR3, SPTB,
CTNNA3, HEATR1, HEATR4, PARD3B, CTNNA2, LYZL4, SHISA6, LRRFIP1, SLC7A14, FBXL7, SNRPN, INTS12, NFIA, RASGEF1A, CACNB2, ROBO2, CRACD, GNAQ, FGF14, FOXN3, CLSTN2, DPYD, KCNQ1, CHD5, COL27A1,
SDK1, PARP8, FTO, STIM1, LRMDA, HDAC9, GNA14, MAP2K3, CDH12, AKAP7, PARVB, CRMP1, PICALM, PTPRO, KCNH1, DLGAP4, STK32B, SPRED2, PPP2R2C, PALM2AKAP2, FRMPD2B, NKAIN2, MAPK4, CASP1, PTPRG,
TMEM178B, LRRTM4, RBFOX1, TAFA5, PLB1, NFASC, LAMA2, SEMA5A, PLXNA4, DNAH11, NRXN3, NR5A2, ABCC1, TMTC2, PLXNA2, EHD2, AGBL4, SYNPR, MAPK8IP3, RIMS2, ZNF423, KAT2B, EIF2B5, NALCN, BRAF,
MICAL2, DLGAP1, ACVR1, NALF1, EXT1, MACROD2, GPC5, ROR2, TLL2, NCKAP5, PRICKLE2, SLAMF6, DAB1, OLFM3, IGFBP7, CDH20, PNPLA6, BANP, FNDC3B, PDE10A, CDH18, TMEM245, SPAG16, DPP6, SLC14A2,
NXN, LY86, SPOCK1, MAN1A1, CLMN, SYNDIG1, SEMA6D, DOCK2, UTRN, NTM, ADCY8, LIPA, RAD51B, PLEKHM3, ZC3H7B, MGAM, SMARCA2, SPTLC2, SHISA9, GALNT2, BMPR1B, KCNIP4, GRM7, TRPM8, PRIMA1,
TACC2, SGCZ, ATP9A, PDE3A, KCNT1, PTPRN2, CSMD2, GABRA2, PRDM16, TYW1, PALD1, PROKR1, CCBE1, DNAH5, LUZP2, GXYLT2, CMIP, NAA20, MEGF10, MYO5B, FUT9, UMODL1, WWC1, ZMIZ1, GRID1,
USH2A, PITPNC1, CNKSR3, TCERG1L, NSG2, PWWP3A, TENT5A, PSD3, CAMKMT, TMPRSS13, TENM3, GPR158, ADARB2, TMEM132D, TMPRSS15, SORCS2, MYO1D, CBR3, NDRG2, OPCML, ATP13A4, KCNAB1, ITSN1, CNOT2, SEMA3E,
SHTN1, CA10, PKNOX2, CADPS, RYR2, CNTNAP2, DNAH14, THSD7B, MTHFD1L, EPHA5, OPA3, UHRF2, HHAT, INPP4B, WWOX, TOX, FOXP1, CNTN6, NAV2, RHBDD1, ABLIM1, SAMD12, PLCL1, ENOX1, SPATA13,
GAREM1, UMAD1, BMP7, IQGAP2, KHDRBS2, TAFA1, APBB1IP, ATP10B, RNF4, DOK6, MAGI2, CACNA2D1, TMEM182, RAD54L, SLC28A1, LINGO2, ZNF710, CEP128, ARHGAP8, ITGA9, PCSK6, NRG2, ZNF536, CACNA1C, SLCO6A1,
POLR2M, KRAS, RBM20, GRIK4, TSPEAR, RHPN2, PCSK5, ZBTB7C, CACNA2D3, COL5A1, TENM2, EXOC2, CDYL, GNG4, CSMD1, RBMS3, MAJIN, SLC25A21, ASIC2, RTN1, CDH22, TBXAS1, FARP1, MCC, FRMD3,
PCDH15, SCFD2, ZBTB16, OSBPL10, LARGE1, TSPAN9, BCAS3, BICD1, KCND3, SOSTDC1, SLC22A23, ESRRG, IGFN1, VANGL1, APBB2, RANGAP1, PRKD1, DST, INSR, UBASH3B, MTUS2, KLF12, PCDH9, SLIT2, NSG1,
TJP2, DSCAM, SNTB1, ARHGEF3, DNAH9, EVC, WDR12, ERBB4, ADGRB3, PEPD, EYA4, GALNT18, ADAMTS2, SLC7A2, RNF212B, EPB41L2, AGAP1, ANGPT4, SLIT3, RADIL, ZNF608, MYT1L, CCDC141, SYN3, KCNB2,
RIPOR2, CREB5, TIMP2, NELL1, PREX2, LMAN2, GALNT17, MLLT3, CDH4, MCF2L, SLC4A4, EDEM2, CAMTA1, ZBTB20, COL23A1, BASP1, SNX29P2, KLHL32, PCCA, GALNT13, KIAA1217, NRCAM, KIF1A, RIN2, PTPRD,
GLDC, UNC5C, GRIP1, NSMAF, CACNB4, FSTL4, CHRM3, SRGAP3, CHODL, TRPM3, RPH3AL, HACE1, GRIK3, MTMR12, PPP2R2B, HIP1, POU2AF1, HMGB1, SLC15A1, LRRC4C, LRRC20, ATXN7L1, SLC16A12, FHIT, NTN4,
PPFIBP2, NLGN1, ALK, EP300, UNC5D, NCALD, MORN1, AVL9, TMEM132B, VTI1A, GRIN2A, RAB11FIP4, MEGF6, SHROOM3, PPFIA2, SYCP2L, DSCAML1, DGKB, NFIC, TPD52, NAALADL2, ARHGAP22, CNGB3, ELMO1, ATXN1,
NAV3, DPH6, GLI2, TMEM156, USP44, MARCHF1, ATP2B2, FHOD3, NPSR1, THSD7A, GPR39, LRP1B, PPM1H, EFCAB8, KDM4C, SIPA1L2, ARHGAP26, ZDHHC14, L3MBTL4, RIMS1, MTARC2, PRKAG2, KCNIP1, NINJ2, ALDH1A2,
EPB41L3, ZFYVE28, SLC7A5, RCL1, RAB3C, NTN1, HBE1, BNC2, WDFY4, SLC9A9, GABRG2, ARHGEF4, NETO1, KCNN3, MBD5, C1S, RHCE, ADGB, NFIB, NRP2, PKHD1, ATP2C2, TMEM260, CHST11, CLEC1A,
CELF2, CIRSR, WSCD1, CSGALNACT1, GMDS, CACNA1D, SLC47A2, TPH2, GFRA1, CALN1, ARID5B, FRY, OMA1, LPP, KCNMB2, NCAM2, GRAMD1B, ARHGEF7, RNF125, PDE4B, NOS1AP, RAD18, GAP43, SLC25A48, SYCP1,
CELF4, TLR1, SLIT1, PACRG, LMX1A, SEMA6A, MMP16, FAT3, PSMG4, GALNTL6, ARHGEF10, CLNK, DPP10, LIMCH1, CUBN, RHPN2P1, VAT1L, POLD3, RBFOX3, MAST4, ARAP2, HIVEP3, HECW1, CFAP161, TMCC3,
KIAA1958, SEMA3A, CDH13, PATJ, ICA1, CPE, FBLN5, CATSPERD, THSD4, IMMP2L, LINGO1, SCUBE1, SPATA6L, ATP8A2, FARS2, ZMAT4, KIRREL3, GABRB1, LSAMP, PNPLA3, CDH23, GRAMD2B, FRMD4A, AIPL1, SETBP1,
GABRB2, FRMD4B, PDE1C, MAGI1, BCKDHB, KSR2, MSI2, FOXP2, ADGRL2, CACNG2, FRMPD2, PTPRT, PRKN, SKI, STX8, EPHA4, WWTR1, UST, TMTC1, PELI2, ITPR1, TBC1D8, LHFPL6, SLC26A7, SHANK2,
PDZD2, ARHGAP42, PRKG1, MCTP1, RBM47, LDB2, TMEM132C, ARHGAP24, NPAS3, ANKRD44, HOXC4, SULF1, ITIH5, ANK3, RORA, GLT1D1, ZNF385B, NAV1, MSR1, GLIS3, CTIF, CPQ, SLC39A11, ADAMTS19, SLC28A3,
EPDR1, SDK2, ABR, CFAP61, KYNU, PLXDC2, RIMBP2, ZHX2, DISC1, ADGRD1, EPHB1, SNURF, MYO16, CES5A, IQSEC1, PKIG, DAB2IP, ADAMTS12, GGH, TUSC3, ST8SIA1, MGAT5, KIF5C, SGCD, DTHD1,
COL13A1, QRFP, FMN1, SYT1, ITPK1, AUTS2, SNX29, DOCK8, EPHA6, PIEZO2, TTC4, SASH1, RHD, ENTREP2, PAPPA, TANC2, PLCL2, CNTNAP5, SLC1A3, SHC3, NRG1, APLF, LITAF, SLC47A1, MACROD1,
NFATC2, HK1, IFT74, TANGO6, SMURF1, TRAPPC9, DLG2, SMYD3, MMS22L, ANKS1B, RP9, RSRP1, BORCS5, PRKCB, SUCLG2, VEPH1, PPP2R5E, FGF12, MAML3, ROR1, PDE8B, NRG3, MFGE8, CTNND2, CNTN4,
SYT7, NBAS, RAP1GAP2, GABRG3, NOM1, ADAM12, PDE4D, RUNX1, TLN2, LDLRAD3, LHFPL3, PEBP4, PRUNE2, ATP11A, SORCS1, PRKCE, NLRP5, CACNA1H, NRXN1, CXCL12, ARHGAP32, RGS6, ARPC1A, MPPED1, DLC1,
SYNE1, MTARC1, GPC6
